NR5A1 (nuclear receptor subfamily 5 group A member 1)
Homo sapiens, TransmiR v3, ChIP-seq

Level 1: binding at a predicted promoter (150):
- hsa-mir-8077
- hsa-mir-3649
- hsa-mir-6789
- hsa-mir-611
- hsa-mir-3908
- hsa-mir-544a
- hsa-mir-7161
- hsa-mir-4672
- hsa-mir-4771-2
- hsa-mir-101-2
- hsa-mir-595
- hsa-mir-4449
- hsa-mir-6741
- hsa-mir-192
- hsa-mir-7106
- hsa-mir-641
- hsa-mir-6505
- hsa-mir-4703
- hsa-mir-140
- hsa-mir-6073
- hsa-mir-1238
- hsa-mir-153-2
- hsa-mir-6777
- hsa-mir-3928
- hsa-mir-6859-4
- hsa-mir-3157
- hsa-mir-4251
- hsa-mir-3691
- hsa-mir-7108
- hsa-let-7a-1
- hsa-mir-107
- hsa-mir-574
- hsa-mir-1290
- hsa-mir-608
- hsa-mir-4306
- hsa-mir-4448
- hsa-mir-103a-1
- hsa-mir-6727
- hsa-mir-7704
- hsa-mir-487b
- hsa-mir-889
- hsa-mir-1537
- hsa-mir-6780b
- hsa-mir-6821
- hsa-mir-6080
- hsa-mir-554
- hsa-let-7d
- hsa-mir-563
- hsa-mir-381
- hsa-mir-628
- hsa-mir-877
- hsa-mir-544b
- hsa-mir-5707
- hsa-mir-335
- hsa-mir-4716
- hsa-mir-10525
- hsa-let-7b
- hsa-mir-3150b
- hsa-mir-6717
- hsa-mir-1185-1
- hsa-mir-3188
- hsa-mir-7114
- hsa-mir-6508
- hsa-mir-1302-3
- hsa-mir-3622a
- hsa-mir-6859-2
- hsa-mir-4642
- hsa-mir-1199
- hsa-mir-6724-4
- hsa-mir-326
- hsa-mir-1180
- hsa-mir-539
- hsa-mir-6862-2
- hsa-mir-548am
- hsa-mir-7109
- hsa-mir-548an
- hsa-mir-6739
- hsa-mir-6872
- hsa-mir-6744
- hsa-mir-4734
- hsa-mir-6866
- hsa-mir-3960
- hsa-mir-6513
- hsa-mir-5093
- hsa-mir-3619
- hsa-mir-5006
- hsa-mir-4695
- hsa-mir-4633
- hsa-mir-5091
- hsa-mir-1278
- hsa-mir-1227
- hsa-mir-12136
- hsa-mir-194-2
- hsa-mir-2861
- hsa-mir-643
- hsa-mir-590
- hsa-mir-4761
- hsa-mir-612
- hsa-mir-586
- hsa-mir-12119
- hsa-mir-548h-2
- hsa-mir-328
- hsa-mir-761
- hsa-mir-6884
- hsa-mir-4437
- hsa-mir-3145
- hsa-mir-12124
- hsa-let-7a-3
- hsa-mir-4706
- hsa-mir-4779
- hsa-mir-33b
- hsa-mir-4688
- hsa-mir-1296
- hsa-mir-10523
- hsa-mir-8085
- hsa-mir-6125
- hsa-mir-4741
- hsa-mir-4793
- hsa-mir-3175
- hsa-mir-6755
- hsa-mir-8076
- hsa-mir-4763
- hsa-mir-22
- hsa-mir-3134
- hsa-mir-1301
- hsa-mir-3128
- hsa-mir-4696
- hsa-mir-3190
- hsa-mir-655
- hsa-mir-3122
- hsa-mir-1185-2
- hsa-mir-4726
- hsa-mir-6753
- hsa-mir-6862-1
- hsa-mir-10396b
- hsa-mir-3200
- hsa-mir-4658
- hsa-mir-6724-2
- hsa-mir-7-3
- hsa-mir-4252
- hsa-mir-6813
- hsa-mir-6772
- hsa-mir-635
- hsa-mir-3160-1
- hsa-mir-885
- hsa-mir-6728
- hsa-mir-4718
- hsa-mir-4669
- hsa-let-7f-1
- hsa-mir-4690

Level 2: binding at a promoter supported by high-throughput data (37):
- hsa-mir-6851
- hsa-mir-6758
- hsa-mir-4646
- hsa-mir-5000
- hsa-mir-647
- hsa-mir-4506
- hsa-mir-548aw
- hsa-mir-6133
- hsa-mir-3652
- hsa-mir-6848
- hsa-mir-148b
- hsa-mir-4766
- hsa-mir-4287
- hsa-mir-3662
- hsa-mir-6844
- hsa-mir-5001
- hsa-mir-4721
- hsa-mir-5089
- hsa-mir-553
- hsa-mir-1307
- hsa-mir-4485
- hsa-mir-1343
- hsa-mir-6847
- hsa-mir-3146
- hsa-mir-4522
- hsa-mir-4461
- hsa-mir-762
- hsa-mir-4438
- hsa-mir-6890
- hsa-mir-3192
- hsa-mir-4765
- hsa-mir-6806
- hsa-mir-1914
- hsa-mir-3115
- hsa-mir-4329
- hsa-mir-3136
- hsa-mir-499a
